Organism: Rattus norvegicus
Source: Rat Genome Database disease ontology annotations
Evidence codes: ISO sequence orthology

Genes annotated directly (1):
- Clec4m (C-type lectin domain family 4 member M): ISO PMID:31998663

Disease: bacteriuria
A urinary system disease which consists of the presence of bacteria in urine.
Identifier: DOID:1412
Synonyms: bacteriurias
Parent terms: is a urinary tract infection; is a urinary system disease
